Organism: Homo sapiens
Source: KEA3, Cheng.PPI library
Content: binding partners compiled by Cheng and colleagues

Interacting proteins (16):
- RALY (RALY heterogeneous nuclear ribonucleoprotein)
- IL3 (interleukin 3)
- PIK3R2 (phosphoinositide-3-kinase regulatory subunit 2)
- PIK3CG (phosphatidylinositol-4,5-bisphosphate 3-kinase catalytic subunit gamma)
- IRS2 (insulin receptor substrate 2)
- CD37 (CD37 molecule)
- IL4 (interleukin 4)
- MCRIP2 (MAPK regulated corepressor interacting protein 2)
- TNIP1 (TNFAIP3 interacting protein 1)
- PIK3R1 (phosphoinositide-3-kinase regulatory subunit 1)
- TNPO2 (transportin 2)
- NCK1 (NCK adaptor protein 1)
- KITLG (KIT ligand)
- HRAS (HRas proto-oncogene, GTPase)
- ASCC2 (activating signal cointegrator 1 complex subunit 2)
- ERAS (ES cell expressed Ras)

Kinase: PIK3CD (phosphatidylinositol-4,5-bisphosphate 3-kinase catalytic subunit delta)
